Gene list: Glomerular Filtration Rate
Species: Homo sapiens
Database: Enrichr library PhenGenI Association 2021
Set type: genes mapped to variants associated with a trait
Resource: https://www.ncbi.nlm.nih.gov/gap/phegeni

Genes (510):
A1CF, ABAT, ABCA8, ABHD4, ACSS1, ACTBP8, ACVR2A, ADAM10, ADAM28, ADAMTS7P4, ADAMTSL3, ADGRA3, ADGRB3, ADH5P2, ADRA1B, AFG2B, AHCYP4, AIMP1P2, AJAP1, AKAP13, AKR1B1P6, AKR1E2, ALCAM, ALMS1, ALMS1P1,
AMER2, AMY1C, AMY2B, ANK3, ANO4, ANXA1, ANXA10, ANXA9, AP5B1, APBA2, APOB, ARF4P4, ARHGAP24, ARHGEF26-AS1, ARL15, ASAP1, ATF7IP2, ATP6V1E1P2, BACH1, BCAS3, BLACE, BMP2, BMP4, C1orf167, C1orf216,
C6orf118, CA8, CACNA1S, CASC20, CASP9, CAST, CD96, CDH23, CDH9, CDK12, CECR7, CELF2, CELF2-AS1, CEP55, CEP57L1, CEP83, CERS2, CFAP58, CHMP1A, CHMP3, CHN2, CHRM3, CHST11, CKS2, CLK3P1,
CLVS1, CNOT2, CNTN4, CNTN5, COBLL1, COL11A1, COL4A2, COL4A2-AS2, COPRS, COXFA4L3, CPS1, CRAT, CSMD2, CTAGE12P, CXCL13, CYCSP6, CYP24A1, CYP26A1, D21S2088E, DAB1, DAB2, DACH1, DAOA, DBIP2, DCC,
DCDC1, DDX1, DHFR, DICER1, DIRC3, DISC1FP1, DLGAP3, DLGAP5, DNAH7, DNAJA1P4, DNAJA1P5, DNAJC16, DNAJC3-DT, DPEP1, DSC3, DYM, DZIP1, EDIL3, EEF1A1P37, EGFEM1P, EIF3EP3, EIF3H, EIF4BP3, EN2, ERBB4,
ESR1, ETV5, EXOC5P1, FAAP24, FAM107B, FAM193A, FAM194C, FAM20A, FAM222A, FAM43A, FARS2, FBXL18, FBXL20, FFAR4, FGD5, FGFR2, FHIT, FMNL2, FMO6P, FNTAP1, FRK, FTLP17, FUT9, GABRB3, GALNTL5,
GATM, GBE1, GCC1, GCKR, GJA9, GJA9-MYCBP, GLI2, GLIS3, GLRX3P1, GNG5P5, GNPDA2, GPR101, GRIA2, GRIK1, GS1-279B7.1, GSG1L, GTF3AP4, HAVCR1P2, HIGD1AP4, HMGB1P18, HMGB3P3, HMGCS2, HMGN2P8, HNRNPA3P8, HS3ST6,
HSBP1P2, HSD17B3, HSPD1P16, HTR1A, ICE1, IDI2, IFI27, IFI27L1, IL17F, IL17RA, IMMP2L, INAVA, INO80, ISCA1P1, IZUMO1, IZUMO3, JMJD4, JPH2, KAZN, KBTBD2, KC6, KCNH1, KCNH8, KCNIP4-IT1, KCNQ1,
KDM3A, KDM5C, KIF21B, KLHL2, KRT8P26, KYNU, LARP1BP1, LDAH, LGR5, LHX5, LINC00276, LINC00290, LINC00343, LINC00347, LINC00502, LINC00536, LINC00705, LINC00929, LINC01010, LINC01030, LINC01101, LINC01153, LINC01234, LINC01250, LINC01350,
LINC01512, LINC01947, LINC02587, LINC02901, LINC03122, LINGO2, LMNTD1, LMO4, LOC100130093, LOC100506444, LOC101928278, LOC101929660, LOC102724659, LOC401478, LOC90768, LRATD1, LRP2, LSM1P1, LSM6P1, LYAR, MANBA, MAP4K3, MAPRE1P1, MARCHF1, MARK2P15,
MCPH1, MEF2C, MEF2C-AS1, MICALL2, MIR100HG, MIR1255B1, MIR1295B, MIR1321, MIR148A, MIR302F, MIR3153, MIR31HG, MIR365B, MIR3660, MIR3974, MIR4417, MIR4719, MIR4756, MIR4801, MIR548AD, MIR548AG1, MIR944, MIR99AHG, MLYCD, MN1,
MON1B, MPPED2, MROH3P, MRPS18BP2, MRPS35P1, MRPS36P1, MSANTD2P1, MSRB1, MTERF1, MTND2P7, MTND4P3, MVK, MYCBP, MYRFL, MYT1L-AS1, NAALADL2, NACAP2, NACAP9, NALF1, NAP1L4P3, NAT8, NELL1, NFATC1, NFE2L3P1, NGF,
NIP7P1, NIPA2P1, NPAS3, NPM1P11, NPM1P6, NTNG1, NTRK2, NUDT15P1, NUDT7, OLFM4, OR1J2, OR6J1, OR7H2P, OSBPL6, OSGIN1, OSTN, P3H2, PABPC3, PARP8, PBX1, PCNT, PCSK1, PDILT, PHB1P14, PHGDH,
PHLDA1, PHTF2, PICALM, PIGC, PIGU, PIK3R1, PIP5K1B, PKN2, PLXNC1, PMAIP1, POF1B, POLR1A, PPIAP24, PPIGP1, PPP1R2P5, PPP1R3B, PRDX4P1, PRKAG2, PRKCH, PROM1, PSMA6P4, PSMB2, PSMC1P12, PTCHD3P3, PTGS1,
PTPRD, PURPL, PWWP2AP1, QKI, R3HDM2, RAB12, RAC1P4, RAD23BP1, RBBP4P6, REG3G, RERG, RERGL, RGPD4-DT, RGS14, RIOK3P1, RNA5SP173, RNA5SP231, RNA5SP273, RNA5SP347, RNF103-CHMP3, RNF152, RNF220, RNF32-DT, RNGTT, RNU4ATAC2P,
RNU5E-7P, RNY4P16, RORB, RPL10P13, RPL15P2, RPL15P22, RPL17P19, RPL17P45, RPL21P16, RPL23AP54, RPL31P42, RPL36AP10, RPL37P21, RPL3P6, RPL3P8, RPL6P11, RPL7AP61, RPS10P12, RPS16P3, RPS3AP52, RPS8P3, RPSAP48, RSBN1L, RSL24D1P9, RSPH3,
RYR3, SCG2, SCN3B, SDCCAG8, SECISBP2, SEMA4D, SESN1, SGCD, SGCZ, SGIP1, SGSM1, SHC3, SHH, SHOX2, SHROOM3, SI, SILC1, SIPA1L3, SKIL, SLC13A3, SLC14A2, SLC22A2, SLC25A5P2, SLC28A2, SLC34A1,
SLC47A1, SLC4A4, SLC66A1LP, SLC6A11, SLC6A13, SLC6A3, SLC7A6, SLC7A9, SLITRK3, SMIM31, SMLR1, SNAP47, SNAR-I, SNRPN, SNX31, SORL1, SOX11, SOX6, SPOCK1, SPTA1, ST3GAL5, STAM, STC1, SUCO, SUMO2P4,
SYPL2, SYT14, TAPT1, TBX15, TBX3, TENM2, TENM4, TFDP2, THADA, THSD7A, TLL1, TMEM128, TMEM178A, TMEM192, TMEM200A, TMEM229B, TMEM60, TNFSF18, TNKS, TNR, TOMM20, TOP1P2, TP53INP2, TRAM1L1, TRIM4,
TRPS1, TSPAN9, TUSC1, UBA52P1, UBA52P7, UBA52P9, UBE2Q2, UBL5P1, UMOD, UNC5C, UNCX, VAT1L, VEGFA, VIP, VIPR2, VN1R15P, WDR37, WDR72, WNT7A, XXYLT1, ZBED1P1, ZC3H3, ZFAT, ZFHX4, ZMYM4,
ZNF154, ZNF202, ZNF204P, ZNF343, ZNF385D, ZNF391, ZNF671, ZNF678, ZNF800, ZNRF3
